# negative regulation of phosphatidylinositol biosynthetic process

Organism: Mus musculus
Source: Gene Ontology annotations
Aspect: biological process
Evidence codes: IEA electronic annotation; ISO sequence orthology; ISS sequence or structural similarity

Any process that decreases the frequency, rate or extent of the chemical reactions and pathways resulting in the formation of phosphatidylinositol.

Genes annotated directly (2):
- Pdgfa (platelet derived growth factor, alpha): involved in, ISS; IEA; ISO
- Pdgfb (platelet derived growth factor subunit B): involved in, ISS; ISO

Identifier: GO:0010512
Parent terms: is a regulation of phosphatidylinositol biosynthetic process; is a negative regulation of phospholipid biosynthetic process
Regulates: negatively regulates phosphatidylinositol biosynthetic process
